# SMAD5 (SMAD family member 5)

Organism: Homo sapiens
Source: ChEA3, Enrichr query co-occurrence library
Content: the 300 genes that most often appear with the factor in gene lists submitted for enrichment analysis

Co-occurring genes (297):
NCOA3, PDPK1, IL6ST, PIK3R1, SMAD3, SMAD4, TCF7L2, EGR1, LRIG1, PXDN, NR3C1, TNPO1, HHAT, MBNL1, TRAF3, NFIB, ERBIN, HIF1A, SMAD2, TCF12, LPP, CTDSP2, PIGU, TGFBR1, ZNF148,
ZEB1, CREB1, CHD9, JUN, NFIA, ARHGAP5, BHLHE40, TEAD1, LCOR, BMPR2, IGF1R, BCL2, CDK6, ZFHX3, STAG2, AURKB, BBX, NFAT5, TGFBR2, GNPDA1, SP3, RUNX1, DDR2, ETS1, AFF4,
ITGAV, SLC38A2, POLR1G, ZFP36L1, DICER1, SCAF11, SP1, RBPJ, SOX4, MYC, NRIP1, STAT3, NOTCH1, PTEN, TXNIP, FOXP1, NIPBL, EFNA2, GARS1, OSBPL8, EGFR, VEGFA, NR2F2, FOXO3, CHD6,
RORA, TGFBR3, ADD3, PDLIM5, ABCA1, MED13L, TBL1XR1, CTNNB1, JMJD1C, BCLAF1, GSK3B, MBNL2, SCAMP1, TRPS1, PRNP, BRIP1, MAP3K1, CDKN1A, CCND2, NF1, MAPK1, TNRC6B, FEM1C, LIFR, ATRX,
PPP1R12A, ENAH, HIPK3, IQGAP1, ITGB1, SMAD7, CLOCK, RO60, FN1, RASA1, ITM2C, CALD1, CCND1, TAOK1, MATR3, STAT1, FOXO1, GNA13, CHD1, PTK2, BCL6, WNK1, FGFR1, MDM2, KLHL24,
HNRNPU, KLF3, NOTCH2, APP, SASH1, FOS, ROCK1, CD44, XPO1, QSER1, ITGA6, POLR1B, MEF2C, TFRC, DPYSL2, CHD7, CLIC4, PITRM1, SLC4A7, TLE4, ASPH, ZEB2, FNDC3B, RREB1, SPAG9,
KRAS, CBFB, DST, HOOK2, KMT2C, VIM, CHEK2, FOXN3, ATXN1, TMPO, PRKCA, RB1, CELSR1, EEA1, MIB1, GDNF, SLC38A1, SUZ12, SKIL, SGK1, WSB1, ARID2, SMARCA2, PIK3C2A, ATM,
EP300, PPP3CA, PRKCSH, KLF4, BCL2L11, MCL1, PUM2, ZMYND11, PBX1, NUFIP2, RICTOR, PKN1, DDX3X, BPTF, CSNK1A1, UHMK1, ACAP2, MLF2, PHIP, APC, CREBBP, COLEC11, PKN2, YAP1, ATP2B1,
BRWD1, PJA2, SOX9, ROCK2, KAT2B, PLPPR3, ELK4, MAPK8, ZMYM2, NFKB1, ARID5B, ZBTB20, DLEC1, CBX5, AFF1, SMG1, RFX7, RPS6KA3, MSI2, ID2, AHR, TTC3, REEP3, LRP6, PTBP3,
HIPK2, EPAS1, TSC22D1, NFE2L2, PPM1A, PPP1CB, FYN, AKT3, SIRT1, SERPINB8, XIAP, GATD3, NCOR2, BAZ2B, ZNF292, KLF6, TGFBI, MYO10, AHNAK, MEF2A, TJP1, TCF7L1, DDX17, LAMC1, EPRS1,
SYNCRIP, KAT6B, FNDC3A, ASH1L, ID3, MED13, NCOA1, SRCAP, HOOK3, PTP4A3, FCHO2, CCNT2, PALLD, ANKRD12, CNOT6L, NCKAP1, ZMAT3, SLC44A1, PTPN11, MAP4K4, ENC1, KIF1B, YES1, DUSP6, ARHGAP12,
JAK1, DMTF1, BCL11B, KIF5B, CUX1, CCNG1, E2F3, DHX15, PLEKHA1, PTCH1, MAN2A1, RHOBTB3, ALCAM, HBP1, PAPOLA, LRRC58, CRIM1, FLNB, THBS1, PHACTR2, RHOB, ARRDC3
